# Optic Nerve Atrophy MP:0001059

Organism: Mus musculus
Source: Enrichr library MGI Mammalian Phenotype Level 4 2024
Set type: genes associated with a phenotype
Resource: http://www.informatics.jax.org/

Genes (9):
Prss56, Ndufs4, Bbs4, Rpl24, Slc25a46, Mettl23, Taco1, Rybp, Sh3pxd2b
